Organism: Caenorhabditis elegans
Source: WormEnrichr library Coexpression Predicted GO Biological Process 2018
Set type: genes predicted for the term from their co-expression with genes already linked to it

Genes (68):
- nxf-2 (Nuclear RNA export factor 2)
- rad-51 (DNA repair protein RAD51 homolog)
- dscc-1 (Sister chromatid cohesion protein DCC1)
- cyb-2.2 (Cyclin N-terminal domain-containing protein)
- syp-2 (Biogenesis of lysosome-related organelles complex 1 subunit 1)
- W04B5.5 (non-specific serine/threonine protein kinase)
- prp-18 (Pre-mRNA-splicing factor 18)
- fsn-1 (F-box/SPRY domain-containing protein 1)
- cep-1 (Transcription factor cep-1)
- gtf-2E1 (HTH TFE/IIEalpha-type domain-containing protein)
- edc-3 (DFDF domain-containing protein)
- lag-1 (Suppressor of hairless protein homolog)
- spd-2 (Spindle-defective protein 2)
- T12C9.7 (CYCLIN domain-containing protein;Cyclin-like domain-containing protein)
- cdc-25.1 (M-phase inducer phosphatase cdc-25.1)
- pos-1 (RNA-binding protein pos-1)
- ztf-8 (C2H2-type domain-containing protein)
- sand-1 (Vacuolar fusion protein MON1 homolog)
- mom-2 (Protein mom-2)
- fem-3 (Sex-determination protein fem-3)
- usp-46 (Ubiquitin carboxyl-terminal hydrolase 46)
- him-17 (High Incidence of Males (increased X chromosome loss))
- nse-4 (Non-structural maintenance of chromosomes element 4)
- zipt-7.1 (Zinc transporter zipt-7.1)
- inx-22 (Innexin)
- ari-1.4 (Ariadne domain-containing protein;RBR-type E3 ubiquitin transferase)
- gld-3 (Defective in germ line development protein 3)
- hop-1 (Presenilin hop-1)
- orc-1 (Origin recognition complex subunit 1)
- lid-1 (AB hydrolase-1 domain-containing protein;Abhydrolase domain-containing protein lid-1)
- cdk-11.1 (Cyclin-dependent kinase 11.1)
- air-1 (Aurora kinase)
- sun-1 (Sun domain-containing protein 1)
- tdpt-1 (5'-tyrosyl-DNA phosphodiesterase)
- inx-14 (Innexin-14)
- idi-1 (isopentenyl-diphosphate Delta-isomerase)
- hira-1 (Protein HIRA;Protein HIRA-like C-terminal domain-containing protein)
- meg-4 (J domain-containing protein)
- cpna-3 (VWFA domain-containing protein)
- puf-6 (Pumilio domain-containing protein 6)
- aap-1 (SH2 domain-containing protein)
- eri-1 (3'-5' exonuclease eri-1)
- spn-4 (RRM domain-containing protein)
- usip-1 (U6 snRNA-specific terminal uridylyltransferase)
- cfp-1 (CXXC-type zinc finger protein 1)
- hpr-17 (uncharacterized protein)
- pgs-1 (CDP-diacylglycerol--glycerol-3-phosphate 3-phosphatidyltransferase)
- plk-1 (Serine/threonine-protein kinase plk-1)
- F40F8.11 (NADAR domain-containing protein)
- taf-11.3 (Transcription initiation factor TFIID subunit 11)
- T07F8.4 (ELM2 domain-containing protein)
- zif-1 (Zinc finger-interacting factor 1)
- cec-10 (Chromo domain-containing protein)
- dvc-1 (DNA-dependent metalloprotease dvc-1)
- bath-42 (BTB and MATH domain-containing protein 42)
- sut-6 (FHA domain-containing protein)
- mut-7 (Exonuclease mut-7)
- cec-3 (Chromo domain-containing protein cec-3)
- mex-6 (Zinc finger protein mex-6)
- mre-11 (Double-strand break repair protein mre-11)
- glp-1 (glp-1/Notch intracellular domain)
- nfyc-1 (Nuclear transcription factor Y subunit nfyc-1)
- tbg-1 (Tubulin gamma chain)
- sna-1 (Small Nuclear RNA (snRNA) Associated protein)
- pash-1 (DRBM domain-containing protein)
- meg-2 (Protein meg-2)
- asfl-1 (putative histone chaperone asf-1-like protein)
- gphr-1 (Golgi pH regulator)

Set: transcription from RNA polymerase III promoter (GO:0006383)
